GO term: IRE1-mediated unfolded protein response
Species: Schizosaccharomyces pombe
Database: Gene Ontology annotations
Description: The series of molecular signals mediated by the endoplasmic reticulum stress sensor IRE1 (Inositol-requiring transmembrane kinase/endonuclease). Begins with activation of IRE1 in response to endoplasmic reticulum (ER) stress, and ends with regulation of a downstream cellular process, e.g. transcription. One target of activated IRE1 is the transcription factor HAC1 in yeast, or XBP1 in mammals; IRE1 cleaves an intron of a mRNA coding for HAC1/XBP1 to generate an activated HAC1/XBP1 transcription factor, which controls the up regulation of UPR-related genes. At least in mammals, IRE1 can also signal through additional intracellular pathways including JNK and NF-kappaB.
Identifier: GO:0036498
Synonyms: endoplasmic reticulum unfolded protein response; IRE1 signaling; IRE1 branch of UPR; UPR signaling by IRE1 stress sensor
Parent terms: is a endoplasmic reticulum unfolded protein response
Aspect: biological process
Evidence codes: IBA biological aspect of ancestor; IEA electronic annotation; IMP mutant phenotype

Genes annotated directly (2):
- bip1 (ER heat shock protein BiP): involved in, IMP PMID:23066505
- ire1 (serine/threonine protein kinase Ppk4): involved in, IMP PMID:23066505; IBA; IEA
